Organism: Caenorhabditis elegans
Source: WormBase phenotype annotations

Genes whose perturbation gives this phenotype (1):
- lin-17 (Frizzled-4): (allele) WB:WBVar00089659

Phenotype: excretory canals long
The structure made by the processes of the excretory canal cell is increased in size compared to control. In C. elegans this is an H-shaped structure which extends almost the full length of the body on both sides of the animal, generally in contact with the lateral hypodermis and the pseudocoelom (Wormatlas).
Identifier: WBPhenotype:0000440
Parent terms: is a excretory canal morphology variant
